Organism: Homo sapiens
Source: Harmonizome dataset DISEASES Text-mining Gene-Disease Association Evidence Scores
Set type: disease
Association: gene-disease associations from automated text-mining of biomedical literature
Measurement: association by text-mining

Genes (61):
- COL8A2 (collagen type VIII alpha 2 chain)
- SLC4A11 (solute carrier family 4 member 11)
- COL8A1 (collagen type VIII alpha 1 chain)
- VSX1 (visual system homeobox 1)
- FBXO7 (F-box protein 7)
- AGBL1 (AGBL carboxypeptidase 1)
- PTPRG (protein tyrosine phosphatase receptor type G)
- TMEM74 (transmembrane protein 74)
- LOXHD1 (lipoxygenase homology PLAT domains 1)
- TM9SF1 (transmembrane 9 superfamily member 1)
- TCF4 (transcription factor 4)
- ZEB1 (zinc finger E-box binding homeobox 1)
- TGFBI (transforming growth factor beta induced)
- CLU (clusterin)
- PBK (PDZ binding kinase)
- FAM3C (FAM3 metabolism regulating signaling molecule C)
- DRAM1 (DNA damage regulated autophagy modulator 1)
- ZNF469 (zinc finger protein 469)
- PITX2 (paired like homeodomain 2)
- NFE2L2 (NFE2 like bZIP transcription factor 2)
- FBLN2 (fibulin 2)
- IMPA1 (inositol monophosphatase 1)
- AFM (afamin)
- DPT (dermatopontin)
- CORO1A (coronin 1A)
- PRDX5 (peroxiredoxin 5)
- COL5A1 (collagen type V alpha 1 chain)
- HRG (histidine rich glycoprotein)
- MT3 (metallothionein 3)
- CUL3 (cullin 3)
- DNAH8 (dynein axonemal heavy chain 8)
- FN1 (fibronectin 1)
- CCL4L2 (C-C motif chemokine ligand 4 like 2)
- CCL4L1 (C-C motif chemokine ligand 4 like 1)
- IFITM2 (interferon induced transmembrane protein 2)
- DHX9 (DExH-box helicase 9)
- PGLS (6-phosphogluconolactonase)
- FEN1 (flap structure-specific endonuclease 1)
- GYPE (glycophorin E (MNS blood group))
- CILK1 (ciliogenesis associated kinase 1)
- OR10K2 (olfactory receptor family 10 subfamily K member 2)
- SDHC (succinate dehydrogenase complex subunit C)
- KEAP1 (kelch like ECH associated protein 1)
- TAGLN (transgelin)
- RBP3 (retinol binding protein 3)
- ATG5 (autophagy related 5)
- HLA-DMA (major histocompatibility complex, class II, DM alpha)
- VCAN (versican)
- CRYZ (crystallin zeta)
- ASPSCR1 (ASPSCR1 tether for SLC2A4, UBX domain containing)
- MCM8 (minichromosome maintenance 8 homologous recombination repair factor)
- FASLG (Fas ligand)
- SDHD (succinate dehydrogenase complex subunit D)
- SDHB (succinate dehydrogenase complex iron sulfur subunit B)
- DNTT (DNA nucleotidylexotransferase)
- CCL4 (C-C motif chemokine ligand 4)
- RAD51 (RAD51 recombinase)
- FOXO1 (forkhead box O1)
- DDIT3 (DNA damage inducible transcript 3)
- PTGER4 (prostaglandin E receptor 4)
- ACP3 (acid phosphatase 3)

Gene set: fuchs' endothelial dystrophy
A corneal dystrophy characterized by accumulation of focal outgrowths (guttae) and thickening of Descemet's membrane, leading to corneal edema and loss of vision. (Human Disease Ontology, DOID_11555)
